Organism: Homo sapiens
Source: RegNetwork

Targets (1):
- HOXB1 (homeobox B1)

Regulator: PKNOX2 (PBX/knotted 1 homeobox 2)
